# SW156

Organism: Homo sapiens
Source: Harmonizome dataset DepMap CRISPR Gene Dependency
Set type: cell line
Association: gene-cell line associations by sensitivity of cell line to gene knockdown
Measurement: relative cell proliferation

cell line derived from Kidney Carcinoma Tumour (Cell Model Passports, SIDM01162)

Genes (528):
LILRA4 NDUFS6 PGBD4 P2RX5 DAOA SV2C ARR3 CASP6 RAB12 PROSER2 CREB3L2 NTSR2 RPL3L TRARG1 ABCA8 CDKL1 SKAP1 IZUMO1 PDLIM1 EPHA1 KCNS2 PCDHAC1 CA6 EPAS1 ZIC4
NIPSNAP3B MAMSTR SIGLEC1 CDCA7L TGFBR3 ERMAP IL17RE PAK5 FAM184B PCDHB5 TPST1 FCRL6 TMOD2 ATP1A3 MLH1 VPREB3 FAT2 ZNF428 CHIT1 FIBP KRT81 RTL8B INSIG1 CDC42BPB CSNK1D
DDAH1 ERICH3 FCGR2A CEL SLC9A4 WNT8B ZNF618 BTNL8 TGFB1I1 FABP12 GSPT2 MPP4 FST RBP3 SELENOW OPCML MSLN GDF5 DKK3 TALDO1 APAF1 SACK1C ARHGEF2 GJB4 ASAP2
SPACDR TRIM5 MAP3K5 LRRN2 VSNL1 BCAT2 CTSW P2RX1 DBNL SEPTIN9 EHMT1 NTMT2 CXorf66 KCNC1 DCHS2 HYAL2 SOCS6 RABGAP1 FAM110C TPO RNF125 PRAM1 UCHL1 STK24 IGFBP1
ARMCX2 MARCKS SMIM12 GSTM3 CSAD CALD1 TFAP2E SLC34A3 BNIP5 ZNF121 ARK2C GALR3 DSC2 TUSC1 TRAPPC6A SLC22A17 KCNMB4 CHAT MOK BHLHE40 STRA6 CYP2J2 LRRC57 CD7 KCNQ2
KASH5 GPX2 PPM1H SPAG9 GPR155 FGD6 MCHR2 ENTPD4 ABHD17C MTNR1B ZNF75D KLHDC1 RAB3A AXL MACROH2A2 ABI3 RXRA CDX4 KCNJ5 MYL7 GRIN1 DRC5 SMIM5 DNAJC25 HAO2
HNRNPUL2 NRBP2 MGAT2 SDCBP2 SFXN4 LHX6 NUDT16 BRDT MARCHF10 NCKAP5 LYVE1 KCNC4 NUDT14 LCTL SSTR4 SAV1 UBE2O HHAT NKX2-3 RNF169 KCNK4 ARL4D TFE3 PKLR FAM13C
GRM3 CCL1 GPR158 PGK2 TBC1D10B EDIL3 SLC67A2 KRTAP12-2 UCMA PGLYRP1 CNFN DLX3 CDH17 CD200R1L IFI27L2 ETNK2 TRIM68 ZNF512 HSPB6 ARHGAP8 FEV SUCLA2 UNC45B WDR6 RALGAPA2
EVC OCA2 TSPAN11 LIMA1 SERF2 LONRF1 H4C7 ITGB7 ZBTB24 IL18BP OVCA2 PF4V1 KLHL13 LRRC17 SIAH1 RNASET2 SCN1B SESN1 PIGK ST6GALNAC6 GALNTL5 BTBD10 TEKT2 ACOT2 KLF2
CXCL9 SLC5A9 VGLL4 TAAR5 MBNL3 PSME4 TNNI3K FGF2 TAF15 CPN1 GLDN NR2E1 ZNF624 CD22 PNPLA4 ST8SIA6 BAIAP3 MYCT1 HINT3 EPB41L1 C20orf173 DLEC1 MLF2 ACMSD HOPX
TMEM106B PIGO FBXL14 KCNA3 LTB4R CST8 SNTA1 RAB34 B3GALNT2 RNF32 SDHAF1 NUP210 SELENOV OXGR1 OR8B4 CEBPA SSPN KCNG4 H3C3 TBC1D10C TCERG1L TAFA3 IL15 BTBD2 HPGDS
EPM2A PDX1 PI4K2B LRRC71 CD300E MLF1 ATG14 ZC3HAV1 PRRT1 TMEM179 TTC19 ADIPOQ RAB4A SLC6A11 KCNE3 ABCA13 ZFAND4 RNF41 LAMC1 FAM20A FGF18 CCL5 NEK5 BIK CITED4
HNF1B KCTD18 LRP2 CDH18 ST8SIA3 RAB3D SLC3A1 BARX1 MATN4 MMP19 ATP7B RAB40B GBX1 MICALL2 SH3PXD2B GPR27 AK3 SEC22C MGARP EVI2A F2 OAS3 PFKFB4 PTF1A CALCOCO1
TRANK1 C14orf180 OR10P1 TEK CPT1A TP53AIP1 CEP164 AOPEP DCAF4 SLC43A2 H3C7 SLC29A2 TMEM161B MAGEB17 SLC24A3 PCDHAC2 RGS14 SLC37A3 RMDN2 WDR17 MTMR7 CLK2 SULT1C3 LIMD1 STRC
HOXA5 IER5L XRCC1 COL5A1 RNF112 C1orf226 ST6GALNAC3 CCDC71 DEFB118 JPH2 TPSD1 AGAP3 SHROOM3 SLC6A17 RBM38 NINJ2 ZIC5 MRPL44 TOX3 ARID1A ZNF385B PRND MANBA CNN3 BPIFB4
FAHD1 CYP27C1 TBC1D16 TAS1R1 SLC35F1 CABP4 CAPN11 PLD6 CORO1A AMER2 SCML2 FAM53A FAM81A ABR DGCR2 UPK2 VWC2L TEX38 KIF1C KCND3 LCP2 APLNR HLA-DQB2 EGR2 DNTT
GPRC6A BCL9 PYM1 QRICH1 APLF PDP1 SPAG7 SGSH GK5 SMG8 WNT7B CELF4 VCAN TMEM223 KCNH3 CRTAC1 SPATA33 ARSF KAT2B TOR4A CRYL1 STK25 GIMAP8 MMP25 METRNL
RAX GAS1 GIMAP2 ERCC8 ZNF319 TSPYL4 IFIT2 MBNL1 DPYSL5 LRIG2 ZNF251 SLAMF9 CCDC15 SH3PXD2A CARD18 CEP170B RHOXF2 ARRDC2 LAMB4 TDRD1 GRIP1 UGT1A4 IDH2 LRP1 SLCO1A2
ONECUT3 TNFRSF13C ARSI KRT20 UQCC1 KRTAP5-5 APC IMPA1 SHLD2 ZFP69 LCA5 NFE2L2 TBX21 GASK1A CIDEC REM1 GPR75 RNF185 ZYG11B ZBTB21 CCDC42 HS3ST3B1 RASL10A DCAF12L2 ACD
GM2A ASIC4 WDR27 KRT3 ZSWIM5 PGBDF SAAL1 C12orf56 GLTPD2 APCS MAS1L ZFP36L1 RIMKLA BOK ABRACL A2M NPW DNAH5 HELQ SLC12A6 TMIGD2 HDGFL1 ANKRD42 NOS2 FAM131B
LAYN COL18A1 GAREM2 ZAR1 AP4E1 SLC25A23 NTF3 HOXD4 FZD9 ARHGEF26 SENP5 PRDM14 BMPR1A DDX50 SETD5 KCNIP1 CD3D TULP1 AAAS PLK5 CAV1 ARHGEF11 PYGL DBX2 ARFGAP3
XCL2 LYPD4 C1orf56

Link: https://depmap.org/portal/cell_line/ACH-001398
